Phenotype: impaired swimming
Species: Rattus norvegicus
Database: Rat Genome Database, Mammalian Phenotype annotations
Description: reduced ability or inability to swim
Identifier: MP:0001522
Parent terms: is a abnormal motor coordination/balance; is a abnormal locomotor coordination

Genes whose perturbation gives this phenotype (1):
- Ngly1 (N-glycanase 1): PMID:32259258
